Generalized hypopigmentation
Homo sapiens, Human Phenotype Ontology gene annotations

Identifier: HP:0007513
Synonyms: Fair skin; Generalised hypopigmentation; Pale pigmentation
Parent terms: is a Hypopigmentation of the skin
Child terms with annotated genes: Albinism (19)

Genes with this phenotype in their diseases (22):
- OCRL (OCRL inositol polyphosphate-5-phosphatase): Oculocerebrorenal syndrome of Lowe (ORPHA:534, frequent)
- SKIC2 (SKI2 subunit of superkiller complex): Trichohepatoenteric syndrome (ORPHA:84064, very rare)
- SLC24A5 (solute carrier family 24 member 5): oculocutaneous albinism type 6 (OMIM:113750, 1/1)
- LYST (lysosomal trafficking regulator): Attenuated Chédiak-Higashi syndrome (ORPHA:352723, very frequent)
- SNORD115-1 (small nucleolar RNA, C/D box 115-1): Prader-Willi syndrome (OMIM:176270)
- PAH (phenylalanine hydroxylase): phenylketonuria (OMIM:261600)
- ZPR1 (ZPR1 zinc finger): growth restriction, hypoplastic kidneys, alopecia, and distinctive facies (OMIM:619321, 4/4)
- MKRN3-AS1 (MKRN3 antisense RNA 1): Prader-Willi syndrome (OMIM:176270)
- NPAP1 (nuclear pore associated protein 1): Prader-Willi syndrome (OMIM:176270)
- KRT5 (keratin 5): Epidermolysis bullosa simplex with circinate migratory erythema (ORPHA:158681, frequent)
- SKIC3 (SKI3 subunit of superkiller complex): trichohepatoenteric syndrome 1 (OMIM:222470, 1/12); Trichohepatoenteric syndrome (ORPHA:84064, very rare)
- SNORD116-1 (small nucleolar RNA, C/D box 116-1): Prader-Willi syndrome (OMIM:176270)
- MKRN3 (makorin ring finger protein 3): Prader-Willi syndrome (OMIM:176270)
- SNHG14 (small nucleolar RNA host gene 14): Prader-Willi syndrome (OMIM:176270)
- PWRN1 (Prader-Willi region non-protein coding RNA 1): Prader-Willi syndrome (OMIM:176270)
- BLOC1S3 (biogenesis of lysosomal organelles complex 1 subunit 3): Hermansky-Pudlak syndrome 8 (OMIM:614077, 4/6)
- PWAR1 (Prader Willi/Angelman region RNA 1): Prader-Willi syndrome (OMIM:176270)
- MAGEL2 (MAGE family member L2): Prader-Willi syndrome (OMIM:176270)
- MITF (melanocyte inducing transcription factor): Tietz syndrome (OMIM:103500, 11/11); coloboma, osteopetrosis, microphthalmia, macrocephaly, albinism, and deafness (OMIM:617306, 1/2)
- TP63 (tumor protein p63): EEC syndrome (ORPHA:1896, frequent); ectrodactyly, ectodermal dysplasia, and cleft lip-palate syndrome 3 (OMIM:604292)
- AP3B1 (adaptor related protein complex 3 subunit beta 1): Hermansky-Pudlak syndrome 2 (OMIM:608233, 2/2)
- HERC2 (HECT and RLD domain containing E3 ubiquitin protein ligase 2): Prader-Willi syndrome (OMIM:176270)

Further genes annotated to more specific terms (16):
AP3D1, BLOC1S5, DTNBP1, EDNRB, EPG5, HPS1, HPS3, HPS4, HPS5, HPS6, LRMDA, MC1R, OCA2, SLC45A2, TYR, TYRP1
